Factor: IRF1 (interferon regulatory factor 1) (part 2 of 5)
Species: Homo sapiens
Database: GTRD 20.06
Method: at least one ChIP-seq meta-cluster of the factor in the promoter, -1000 to +100 bp from the transcription start site

Bound genes, continued:
CTDNEP1 CTDP1 CTDP1-DT CTDSP1 CTDSP2 CTDSPL CTDSPL2 CTF1 CTH CTHRC1 CTIF CTNNA1 CTNNA1-AS1 CTNNB1 CTNNBIP1 CTNNBL1 CTNND1 CTNS CTPS1 CTPS2 CTR9 CTSA CTSB CTSC CTSD
CTSE CTSH CTSK CTSL CTSO CTSS CTSV CTSZ CTTN CTTNBP2 CTU1 CTU2 CU104787.1 CUBN CUEDC1 CUEDC2 CUL1 CUL2 CUL3 CUL4A CUL4B CUL5 CUL7 CUL9 CUTA
CUTC CWC15 CWC22 CWC25 CWC27 CWF19L1 CWF19L2 CXADR CXCL1 CXCL10 CXCL11 CXCL16 CXCL2 CXCL3 CXCL5 CXCL8 CXorf38 CXorf58 CXXC1 CXXC5 CYB561 CYB561A3 CYB561D1 CYB561D2 CYB5A
CYB5B CYB5D1 CYB5D2 CYB5R1 CYB5R2 CYB5R3 CYB5R4 CYB5R5 CYBA CYBB CYBC1 CYC1 CYCS CYFIP1 CYFIP2 CYLD CYLD-AS1 CYP1B1 CYP1B1-AS1 CYP20A1 CYP24A1 CYP26A1 CYP26B1 CYP2B6 CYP2C8
CYP2E1 CYP2R1 CYP2S1 CYP39A1 CYP3A51P CYP46A1 CYP4B1 CYP4F3 CYP4V2 CYP51A1 CYP51A1-AS1 CYREN CYRIB CYS1 CYSLTR1 CYSLTR2 CYSRT1 CYSTM1 CYTH1 CYTH2 CYTH3 CYTH4 CYTIP CYYR1-AS1 CZIB
CZIB-DT D2HGDH DAAM1 DAB1 DAB2IP DACT1 DACT3 DACT3-AS1 DAD1 DAG1 DAGLA DAGLB DALRD3 DANCR DAP DAP-DT DAP3 DAPK1 DAPK3 DAPP1 DARS1 DARS1-AS1 DARS2 DAXX DAZAP1
DAZAP2 DBF4 DBF4B DBI DBIL5P DBN1 DBNDD1 DBNDD2 DBNL DBP DBR1 DBT DCAF1 DCAF11 DCAF12 DCAF13 DCAF15 DCAF16 DCAF17 DCAF4 DCAF5 DCAF6 DCAF7 DCAF8 DCAKD
DCBLD1 DCBLD2 DCDC1 DCHS2 DCK DCLK1 DCLK3 DCLRE1A DCLRE1B DCLRE1C DCP1A DCP1B DCP2 DCPH1 DCST2 DCTD DCTN1 DCTN2 DCTN3 DCTN4 DCTN5 DCTN6 DCTN6-DT DCTPP1 DCUN1D1
DCUN1D2 DCUN1D3 DCUN1D4 DCUN1D5 DCXR DCXR-DT DDA1 DDAH1 DDAH2 DDB1 DDB2 DDC DDC-AS1 DDHD2 DDI2 DDIAS DDIT3 DDIT4 DDIT4L-AS1 DDO DDOST DDR1 DDRGK1 DDX1 DDX10
DDX11 DDX11-AS1 DDX17 DDX18 DDX19A DDX19A-DT DDX19B DDX21 DDX23 DDX24 DDX25 DDX27 DDX31 DDX39A DDX39B DDX39B-AS1 DDX3X DDX3Y DDX41 DDX42 DDX43 DDX46 DDX47 DDX49 DDX5
DDX50 DDX51 DDX52 DDX53 DDX54 DDX55 DDX56 DDX59 DDX59-AS1 DDX6 DDX60 DDX60L DECR1 DECR2 DEDD DEDD2 DEF6 DEF8 DEGS1 DEK DELE1 DENND10 DENND1A DENND1B DENND1C
DENND2B DENND2C DENND2D DENND3 DENND3-AS1 DENND4A DENND4B DENND4C DENND6A DENND6A-DT DENND6B DENR DEPDC1 DEPDC1B DEPDC4 DEPDC5 DEPDC7 DEPP1 DEPTOR DERA DERL1 DERL2 DERL3 DESI1 DESI2
DET1 DEXI DFFA DFFB DFFBP1 DGAT1 DGAT2 DGAT2-DT DGCR2 DGCR6L DGCR8 DGKA DGKE DGKG DGKI DGKQ DGKZ DGLUCY DGUOK DHCR24 DHCR7 DHCR7-DT DHDDS DHDH DHFR
DHFR2 DHH DHH-AS1 DHODH DHPS DHRS1 DHRS11 DHRS12 DHRS13 DHRS3 DHRS4 DHRS4-AS1 DHRS4L1 DHRS4L2 DHRS7 DHRS7B DHRS9 DHTKD1 DHX15 DHX16 DHX29 DHX30 DHX32 DHX33 DHX34
DHX35 DHX36 DHX37 DHX38 DHX40 DHX57 DHX58 DHX8 DHX9 DIABLO DIAPH1 DIAPH1-AS1 DIAPH2 DIAPH2-AS1 DIAPH3 DICER1 DICER1-AS1 DIDO1 DIMT1 DIO1 DIO3OS DIP2A DIP2B DIP2C DIP2C-AS1
DIP2C-AS2 DIPK2A DIS3 DIS3L DIS3L-AS1 DIS3L2 DISC1 DISP2 DISP3 DIXDC1 DKC1 DKK1 DKK2 DKKL1 DLAT DLC1 DLD DLEU2 DLG1 DLG2 DLG3 DLG4 DLGAP1-AS6 DLGAP4 DLGAP4-AS1
DLGAP5 DLL1 DLL4 DLST DLX1 DLX2 DLX2-DT DLX4 DLX6 DMAC2 DMAC2L DMAP1 DMD DMKN DMPK DMRT2 DMRTC2 DMTF1 DMTF1-AS1 DMWD DMXL1 DMXL2 DNA2 DNAAF1 DNAAF10
DNAAF11 DNAAF19 DNAAF3 DNAAF3-AS1 DNAAF5 DNAAF6 DNAAF8 DNAH11 DNAH14 DNAH2 DNAH5 DNAI1 DNAI3 DNAI4 DNAI7 DNAJA1 DNAJA2 DNAJA2-DT DNAJA3 DNAJB1 DNAJB11 DNAJB12 DNAJB14 DNAJB2 DNAJB4
DNAJB5 DNAJB5-DT DNAJB6 DNAJB9 DNAJC1 DNAJC10 DNAJC11 DNAJC13 DNAJC14 DNAJC16 DNAJC17 DNAJC18 DNAJC19 DNAJC2 DNAJC21 DNAJC24 DNAJC25 DNAJC25-GNG10 DNAJC27 DNAJC27-AS1 DNAJC28 DNAJC3 DNAJC3-DT DNAJC30 DNAJC4
DNAJC5 DNAJC7 DNAJC8 DNAJC9-AS1 DNAL1 DNAL4 DNASE1L1 DNASE2 DNLZ DNM1 DNM1L DNM2 DNMBP DNMT1 DNMT3A DNMT3B DNPEP DNPEP-AS1 DNPH1 DNTTIP1 DNTTIP2 DOC2A DOCK1 DOCK10 DOCK11
DOCK4 DOCK7 DOCK7-DT DOCK8 DOCK9 DOHH DOK1 DOK3 DOK4 DOK7 DOLK DOLPP1 DONSON DOP1A DOP1B DORIP1 DOT1L DPAGT1 DPCD DPF1 DPF3 DPH1 DPH2 DPH3 DPH5
DPH5-DT DPH6 DPH6-DT DPH7 DPM1 DPM2 DPM3 DPP3 DPP8 DPP9 DPP9-AS1 DPY19L3 DPY19L3-DT DPY19L4 DPY30 DPYD DPYSL2 DPYSL3 DR1 DRAM1 DRAM2 DRAP1 DRC10 DRC12 DRC3
DRC4 DRC8 DRC9 DRG1 DRG2 DROSHA DSCC1 DSCR4 DSCR8 DSCR9 DSE DSEL DSG1-AS1 DSG3 DSN1 DSP-AS1 DST DSTN DSTYK DTD1 DTD2 DTL DTNA DTNB DTWD1
DTWD2 DTX2 DTX3L DTX4 DTYMK DUBR DUS1L DUS2 DUS3L DUS4L DUSP1 DUSP10 DUSP11 DUSP12 DUSP13B DUSP14 DUSP15 DUSP16 DUSP18 DUSP19 DUSP2 DUSP22 DUSP23 DUSP28 DUSP3
DUSP4 DUSP5 DUSP6 DUSP7 DUSP8 DUT DUT-AS1 DUX4L17 DUX4L18 DVL2 DXO DYM DYNC1H1 DYNC1I1 DYNC1I2 DYNC1LI1 DYNC1LI2 DYNC1LI2-DT DYNC2H1 DYNC2I1 DYNC2I2 DYNC2LI1 DYNLL1 DYNLL2-DT DYNLRB1
DYNLRB2 DYNLT1 DYNLT2 DYNLT2B DYNLT3 DYNLT4 DYRK1A DYRK1B DYRK2 DYRK3 DYRK3-AS1 DYRK4 DZANK1 DZIP1L DZIP3 E2F1 E2F2 E2F3 E2F4 E2F5 E2F6 E2F7 E2F8 E4F1 EAF1
EAF2 EAPP EARS2 EBAG9 EBF1 EBF4 EBI3 EBLN3P EBNA1BP2 EBP EBPL ECD ECE1 ECE2 ECH1 ECHDC1 ECHDC2 ECHDC3 ECHS1 ECI1 ECI2 ECI2-DT ECPAS ECSIT ECT2
EDA EDARADD EDC3 EDC4 EDEM1 EDEM2 EDEM3 EDF1 EDN1 EDRF1 EDRF1-DT EEA1 EED EEF1A1 EEF1A1P23 EEF1A2 EEF1AKMT1 EEF1AKMT2 EEF1AKMT3 EEF1B2 EEF1D EEF1E1 EEF1G EEF2 EEF2K
EEF2KMT EEFSEC EEIG1 EEIG2 EEPD1 EFCAB10 EFCAB11 EFCAB12 EFCAB13 EFCAB14 EFCAB5 EFCAB6 EFCAB6-DT EFCAB7 EFEMP2 EFHB EFHC1 EFHD1 EFHD2 EFL1 EFNA1 EFNA3 EFNA4 EFNA4-EFNA3 EFNA5
EFNB1 EFNB2 EFR3A EFR3B EFTUD2 EGFLAM EGFLAM-AS5 EGLN1 EGLN2 EGLN3 EGOT EGR1 EGR3 EHBP1 EHBP1L1 EHD1 EHD2 EHD4 EHF EHHADH EHMT1 EHMT2 EI24 EID1 EID2
EIF1 EIF1AD EIF1AX EIF1AY EIF1B EIF2A EIF2AK1 EIF2AK2 EIF2AK3 EIF2AK3-DT EIF2AK4 EIF2B1 EIF2B2 EIF2B3 EIF2B4 EIF2B5 EIF2D EIF2S1 EIF2S2 EIF2S3 EIF3A EIF3B EIF3D EIF3E EIF3F
EIF3G EIF3H EIF3I EIF3J EIF3J-DT EIF3K EIF3KP1 EIF3M EIF4A1 EIF4A1P4 EIF4A2 EIF4A3 EIF4B EIF4E EIF4E2 EIF4EBP1 EIF4EBP2 EIF4EBP3 EIF4ENIF1 EIF4G1 EIF4G2 EIF4G3 EIF4H EIF5 EIF5A
EIF5A2 EIF5B EIF6 EIPR1 ELAC2 ELAVL1 ELF1 ELF2 ELF3 ELF4 ELFN1-AS1 ELFN2 ELK1 ELK4 ELL ELL2 ELL3 ELMO1 ELMO2 ELMO3 ELMOD2 ELMOD3 ELOA ELOA-AS1 ELOA3D
ELOB ELOBP2 ELOC ELOF1 ELOVL1 ELOVL3 ELOVL5 ELOVL6 ELOVL7 ELP1 ELP2 ELP3 ELP4 ELP5 ELP6 EMB EMC1 EMC1-AS1 EMC10 EMC2 EMC3 EMC4 EMC6 EMC7 EMC8
EMC9 EMD EME1 EME2 EMG1 EMG1-1 EMILIN2 EML1 EML2 EML2-AS1 EML4 EML4-AS1 EML5 EML6 EMP1 EMP3 EMSY EMSY-DT EN2 EN2-DT ENAH ENC1 ENDOD1 ENDOG ENDOV
ENHO ENKUR ENO1 ENO1-AS1 ENO1P3 ENO3 ENO4 ENOPH1 ENOSF1 ENOX2 ENPP1 ENPP2 ENPP3 ENSA ENSG00000004866 ENSG00000064489 ENSG00000100101 ENSG00000103832 ENSG00000105793 ENSG00000106540 ENSG00000111671 ENSG00000111780 ENSG00000111850 ENSG00000115239 ENSG00000116957
ENSG00000118976 ENSG00000119812 ENSG00000120341 ENSG00000120709 ENSG00000124224 ENSG00000124593 ENSG00000126861 ENSG00000130703 ENSG00000133961 ENSG00000137843 ENSG00000139323 ENSG00000140650 ENSG00000141858 ENSG00000141979 ENSG00000144455 ENSG00000144785 ENSG00000145391 ENSG00000145979 ENSG00000146147 ENSG00000148362 ENSG00000149557 ENSG00000150526 ENSG00000151327 ENSG00000152926 ENSG00000154874
ENSG00000156273 ENSG00000158169 ENSG00000158747 ENSG00000159216 ENSG00000159239 ENSG00000163156 ENSG00000164053 ENSG00000166272 ENSG00000166848 ENSG00000166984 ENSG00000167774 ENSG00000167807 ENSG00000168852 ENSG00000169084 ENSG00000169093 ENSG00000170919 ENSG00000171570 ENSG00000174840 ENSG00000176659 ENSG00000176700 ENSG00000176912 ENSG00000176933 ENSG00000176998 ENSG00000177337 ENSG00000177822
ENSG00000178636 ENSG00000179038 ENSG00000179362 ENSG00000180071 ENSG00000180385 ENSG00000181135 ENSG00000181222 ENSG00000181227 ENSG00000182057 ENSG00000182912 ENSG00000183308 ENSG00000183674 ENSG00000184012 ENSG00000184220 ENSG00000185168 ENSG00000186047 ENSG00000186184 ENSG00000186301 ENSG00000186448 ENSG00000186854 ENSG00000187534 ENSG00000187812 ENSG00000188002 ENSG00000188185 ENSG00000188223
ENSG00000188365 ENSG00000188850 ENSG00000196096 ENSG00000196114 ENSG00000196295 ENSG00000196593 ENSG00000196605 ENSG00000196826 ENSG00000196951 ENSG00000197099 ENSG00000197182 ENSG00000197536 ENSG00000197912 ENSG00000197943 ENSG00000198106 ENSG00000198923 ENSG00000198948 ENSG00000199927 ENSG00000200084 ENSG00000200708 ENSG00000202249 ENSG00000202360 ENSG00000203395 ENSG00000203441 ENSG00000203497
ENSG00000203546 ENSG00000203706 ENSG00000203709 ENSG00000203761 ENSG00000203804 ENSG00000204055 ENSG00000204060 ENSG00000204685 ENSG00000204709 ENSG00000204860 ENSG00000205018 ENSG00000205361 ENSG00000205464 ENSG00000205534 ENSG00000205622 ENSG00000205794 ENSG00000205976 ENSG00000206145 ENSG00000206828 ENSG00000212163 ENSG00000213014 ENSG00000213036 ENSG00000213148 ENSG00000213160 ENSG00000213443
ENSG00000213594 ENSG00000213763 ENSG00000213872 ENSG00000213882 ENSG00000213888 ENSG00000213904 ENSG00000213999 ENSG00000214106 ENSG00000214189 ENSG00000214347 ENSG00000214433 ENSG00000214439 ENSG00000214546 ENSG00000214796 ENSG00000214826 ENSG00000214900 ENSG00000214999 ENSG00000215067 ENSG00000215146 ENSG00000215154 ENSG00000215156 ENSG00000215158 ENSG00000215237 ENSG00000215440 ENSG00000215447
ENSG00000215464 ENSG00000215790 ENSG00000215838 ENSG00000215878 ENSG00000215881 ENSG00000216331 ENSG00000216378 ENSG00000216439 ENSG00000216621 ENSG00000216775 ENSG00000217314 ENSG00000217404 ENSG00000217488 ENSG00000217801 ENSG00000217825 ENSG00000219392 ENSG00000219682 ENSG00000219993 ENSG00000220204 ENSG00000220412 ENSG00000220804 ENSG00000221990 ENSG00000222174 ENSG00000223396 ENSG00000223473
ENSG00000223478 ENSG00000223485 ENSG00000223508 ENSG00000223546 ENSG00000223635 ENSG00000223653 ENSG00000223725 ENSG00000223734 ENSG00000223745 ENSG00000223797 ENSG00000223804 ENSG00000223968 ENSG00000224032 ENSG00000224043 ENSG00000224063 ENSG00000224086 ENSG00000224157 ENSG00000224167 ENSG00000224220 ENSG00000224311 ENSG00000224358 ENSG00000224367 ENSG00000224441 ENSG00000224467 ENSG00000224505
ENSG00000224555 ENSG00000224579 ENSG00000224594 ENSG00000224614 ENSG00000224616 ENSG00000224647 ENSG00000224666 ENSG00000224671 ENSG00000224758 ENSG00000224769 ENSG00000224786 ENSG00000224807 ENSG00000224897 ENSG00000224933 ENSG00000224988 ENSG00000225138 ENSG00000225173 ENSG00000225216 ENSG00000225264 ENSG00000225297 ENSG00000225402 ENSG00000225407 ENSG00000225422 ENSG00000225446 ENSG00000225506
ENSG00000225513 ENSG00000225521 ENSG00000225558 ENSG00000225642 ENSG00000225720 ENSG00000225760 ENSG00000225813 ENSG00000225864 ENSG00000225880 ENSG00000225885 ENSG00000225914 ENSG00000225964 ENSG00000225969 ENSG00000225975 ENSG00000225978 ENSG00000225979 ENSG00000225981 ENSG00000226005 ENSG00000226025 ENSG00000226193 ENSG00000226200 ENSG00000226212 ENSG00000226314 ENSG00000226330 ENSG00000226355
ENSG00000226419 ENSG00000226435 ENSG00000226472 ENSG00000226500 ENSG00000226536 ENSG00000226580 ENSG00000226641 ENSG00000226652 ENSG00000226659 ENSG00000226773 ENSG00000226803 ENSG00000226819 ENSG00000226853 ENSG00000226856 ENSG00000226864 ENSG00000226912 ENSG00000226944 ENSG00000226973 ENSG00000227014 ENSG00000227028 ENSG00000227036 ENSG00000227038 ENSG00000227201 ENSG00000227248 ENSG00000227262
ENSG00000227295 ENSG00000227398 ENSG00000227413 ENSG00000227486 ENSG00000227491 ENSG00000227492 ENSG00000227495 ENSG00000227508 ENSG00000227540 ENSG00000227543 ENSG00000227671 ENSG00000227702 ENSG00000227706 ENSG00000227710 ENSG00000227766 ENSG00000227775 ENSG00000227803 ENSG00000227910 ENSG00000227962 ENSG00000228015 ENSG00000228044 ENSG00000228144 ENSG00000228169 ENSG00000228175 ENSG00000228201
ENSG00000228265 ENSG00000228274 ENSG00000228288 ENSG00000228293 ENSG00000228323 ENSG00000228327 ENSG00000228350 ENSG00000228393 ENSG00000228404 ENSG00000228481 ENSG00000228512 ENSG00000228589 ENSG00000228624 ENSG00000228667 ENSG00000228674 ENSG00000228702 ENSG00000228709 ENSG00000228737 ENSG00000228782 ENSG00000228791 ENSG00000228801 ENSG00000228903 ENSG00000228917 ENSG00000228956 ENSG00000229017
ENSG00000229048 ENSG00000229083 ENSG00000229097 ENSG00000229143 ENSG00000229155 ENSG00000229228 ENSG00000229291 ENSG00000229388 ENSG00000229473 ENSG00000229498 ENSG00000229539 ENSG00000229582 ENSG00000229647 ENSG00000229666 ENSG00000229672 ENSG00000229723 ENSG00000229766 ENSG00000229862 ENSG00000229892 ENSG00000229947 ENSG00000229948 ENSG00000229989 ENSG00000230021 ENSG00000230091 ENSG00000230104
ENSG00000230124 ENSG00000230155 ENSG00000230183 ENSG00000230212 ENSG00000230216 ENSG00000230284 ENSG00000230309 ENSG00000230310 ENSG00000230337 ENSG00000230385 ENSG00000230434 ENSG00000230438 ENSG00000230457 ENSG00000230521 ENSG00000230530 ENSG00000230555 ENSG00000230641 ENSG00000230647 ENSG00000230658 ENSG00000230695 ENSG00000230731 ENSG00000230832 ENSG00000230866 ENSG00000230886 ENSG00000230918
ENSG00000230955 ENSG00000231027 ENSG00000231154 ENSG00000231160 ENSG00000231170 ENSG00000231188 ENSG00000231231 ENSG00000231294 ENSG00000231304 ENSG00000231397 ENSG00000231441 ENSG00000231468 ENSG00000231529 ENSG00000231566 ENSG00000231584 ENSG00000231703 ENSG00000231770 ENSG00000231793 ENSG00000231802 ENSG00000231822 ENSG00000231840 ENSG00000231856 ENSG00000231881 ENSG00000232022 ENSG00000232065
ENSG00000232098 ENSG00000232104 ENSG00000232220 ENSG00000232229 ENSG00000232298 ENSG00000232445 ENSG00000232480 ENSG00000232504 ENSG00000232508 ENSG00000232608 ENSG00000232618 ENSG00000232675 ENSG00000232734 ENSG00000232756 ENSG00000232791 ENSG00000232807 ENSG00000232874 ENSG00000232912 ENSG00000232931 ENSG00000232963 ENSG00000233010 ENSG00000233038 ENSG00000233058 ENSG00000233070 ENSG00000233117
ENSG00000233170 ENSG00000233203 ENSG00000233246 ENSG00000233275 ENSG00000233396 ENSG00000233483 ENSG00000233509 ENSG00000233529 ENSG00000233547 ENSG00000233557 ENSG00000233626 ENSG00000233664 ENSG00000233672 ENSG00000233730 ENSG00000233797 ENSG00000233806 ENSG00000233825 ENSG00000233836 ENSG00000233858 ENSG00000233868 ENSG00000233902 ENSG00000233937 ENSG00000234076 ENSG00000234142 ENSG00000234311
ENSG00000234350 ENSG00000234356 ENSG00000234476 ENSG00000234494 ENSG00000234496 ENSG00000234509 ENSG00000234556 ENSG00000234614 ENSG00000234678 ENSG00000234690 ENSG00000234717 ENSG00000234775 ENSG00000234784 ENSG00000234816 ENSG00000235013 ENSG00000235042 ENSG00000235058 ENSG00000235084 ENSG00000235088 ENSG00000235151 ENSG00000235159 ENSG00000235214 ENSG00000235297 ENSG00000235354 ENSG00000235369
ENSG00000235416 ENSG00000235494 ENSG00000235497 ENSG00000235522 ENSG00000235549 ENSG00000235586 ENSG00000235628 ENSG00000235734 ENSG00000235790 ENSG00000235910 ENSG00000235924 ENSG00000235944 ENSG00000235988 ENSG00000236008 ENSG00000236021 ENSG00000236200 ENSG00000236208 ENSG00000236269 ENSG00000236318 ENSG00000236352 ENSG00000236420 ENSG00000236514 ENSG00000236519 ENSG00000236591 ENSG00000236617
ENSG00000236643 ENSG00000236677 ENSG00000236750 ENSG00000236751 ENSG00000236869 ENSG00000236993 ENSG00000237004 ENSG00000237021 ENSG00000237054 ENSG00000237065 ENSG00000237073 ENSG00000237074 ENSG00000237126 ENSG00000237249 ENSG00000237276 ENSG00000237298 ENSG00000237301 ENSG00000237352 ENSG00000237436 ENSG00000237530 ENSG00000237590 ENSG00000237653 ENSG00000237753 ENSG00000237784 ENSG00000237786
ENSG00000237797 ENSG00000237854 ENSG00000237940 ENSG00000237945 ENSG00000237980 ENSG00000238045 ENSG00000238048 ENSG00000238058 ENSG00000238094 ENSG00000238123 ENSG00000238166 ENSG00000238224 ENSG00000238266 ENSG00000238287 ENSG00000238290 ENSG00000238344 ENSG00000238842 ENSG00000239293 ENSG00000239332 ENSG00000239445 ENSG00000239523 ENSG00000239569 ENSG00000239926 ENSG00000239969 ENSG00000239985
ENSG00000240050 ENSG00000240063 ENSG00000240132 ENSG00000240216 ENSG00000240429 ENSG00000240634 ENSG00000240666 ENSG00000240790 ENSG00000240875 ENSG00000241621 ENSG00000241721 ENSG00000241907 ENSG00000241990 ENSG00000242073 ENSG00000242136 ENSG00000242147 ENSG00000242150 ENSG00000242242 ENSG00000242244 ENSG00000242337 ENSG00000242444 ENSG00000242686 ENSG00000242759 ENSG00000242797 ENSG00000243024
ENSG00000243193 ENSG00000243300 ENSG00000243694 ENSG00000243766 ENSG00000243832 ENSG00000244036 ENSG00000244153 ENSG00000244167 ENSG00000244300 ENSG00000244513 ENSG00000244541 ENSG00000244560 ENSG00000244573 ENSG00000244619 ENSG00000244682 ENSG00000244879 ENSG00000245059 ENSG00000245281 ENSG00000245322 ENSG00000245468 ENSG00000245552 ENSG00000245694 ENSG00000245750 ENSG00000245768 ENSG00000245904
ENSG00000245910 ENSG00000245958 ENSG00000246115 ENSG00000246250 ENSG00000246263 ENSG00000246323 ENSG00000246334 ENSG00000246560 ENSG00000246627 ENSG00000246877 ENSG00000246889 ENSG00000246898 ENSG00000246982 ENSG00000247199 ENSG00000247324 ENSG00000247735 ENSG00000247844 ENSG00000247872 ENSG00000247993 ENSG00000248092 ENSG00000248101 ENSG00000248121 ENSG00000248161 ENSG00000248275 ENSG00000248278
ENSG00000248288 ENSG00000248334 ENSG00000248374 ENSG00000248406 ENSG00000248503 ENSG00000248578 ENSG00000248626 ENSG00000248660 ENSG00000248668 ENSG00000248682 ENSG00000248693 ENSG00000248727 ENSG00000248840 ENSG00000248846 ENSG00000248884 ENSG00000248925 ENSG00000248996 ENSG00000249141 ENSG00000249189 ENSG00000249209 ENSG00000249240 ENSG00000249249 ENSG00000249262 ENSG00000249345 ENSG00000249494
ENSG00000249539 ENSG00000249572 ENSG00000249650 ENSG00000249673 ENSG00000249679 ENSG00000249740 ENSG00000249776 ENSG00000249846 ENSG00000249881 ENSG00000249898 ENSG00000250061 ENSG00000250222 ENSG00000250231 ENSG00000250247 ENSG00000250264 ENSG00000250293 ENSG00000250299 ENSG00000250362 ENSG00000250519 ENSG00000250522 ENSG00000250634 ENSG00000250644 ENSG00000250654 ENSG00000250666 ENSG00000250727
ENSG00000250770 ENSG00000250913 ENSG00000250938 ENSG00000251011 ENSG00000251015 ENSG00000251131 ENSG00000251161 ENSG00000251209 ENSG00000251298 ENSG00000251301 ENSG00000251309 ENSG00000251317 ENSG00000251361 ENSG00000251396 ENSG00000251435 ENSG00000251445 ENSG00000251450 ENSG00000251513 ENSG00000251535 ENSG00000251537 ENSG00000251552 ENSG00000251648 ENSG00000252211 ENSG00000252284 ENSG00000252410
ENSG00000253133 ENSG00000253172 ENSG00000253186 ENSG00000253227 ENSG00000253257 ENSG00000253320 ENSG00000253348 ENSG00000253390 ENSG00000253428 ENSG00000253434 ENSG00000253445 ENSG00000253477 ENSG00000253535 ENSG00000253549 ENSG00000253552 ENSG00000253582 ENSG00000253603 ENSG00000253618 ENSG00000253669 ENSG00000253695 ENSG00000253702 ENSG00000253882 ENSG00000253917 ENSG00000253924 ENSG00000253997
ENSG00000254027 ENSG00000254124 ENSG00000254170 ENSG00000254240 ENSG00000254262 ENSG00000254286 ENSG00000254483 ENSG00000254527 ENSG00000254552 ENSG00000254554 ENSG00000254621 ENSG00000254635 ENSG00000254638 ENSG00000254678 ENSG00000254692 ENSG00000254699 ENSG00000254732 ENSG00000254762 ENSG00000254779 ENSG00000254791 ENSG00000254854 ENSG00000254860 ENSG00000254887 ENSG00000254893 ENSG00000254929
ENSG00000254979 ENSG00000255045 ENSG00000255050 ENSG00000255073 ENSG00000255091 ENSG00000255104 ENSG00000255121 ENSG00000255139 ENSG00000255144 ENSG00000255145 ENSG00000255198 ENSG00000255234 ENSG00000255236 ENSG00000255254 ENSG00000255292 ENSG00000255308 ENSG00000255326 ENSG00000255336 ENSG00000255339 ENSG00000255422 ENSG00000255432 ENSG00000255439 ENSG00000255463 ENSG00000255507 ENSG00000255508
ENSG00000255513 ENSG00000255517 ENSG00000255568 ENSG00000255606 ENSG00000255663 ENSG00000255730 ENSG00000255760 ENSG00000255835 ENSG00000255899 ENSG00000255921 ENSG00000255966 ENSG00000255992 ENSG00000256028 ENSG00000256030 ENSG00000256073 ENSG00000256077 ENSG00000256098 ENSG00000256100 ENSG00000256128 ENSG00000256164 ENSG00000256206 ENSG00000256262 ENSG00000256372 ENSG00000256377 ENSG00000256407
ENSG00000256500 ENSG00000256514 ENSG00000256566 ENSG00000256591 ENSG00000256632 ENSG00000256646 ENSG00000256825 ENSG00000256843 ENSG00000256861 ENSG00000256948 ENSG00000256950 ENSG00000256966 ENSG00000257052 ENSG00000257065 ENSG00000257155 ENSG00000257159 ENSG00000257221 ENSG00000257252 ENSG00000257287 ENSG00000257303 ENSG00000257327 ENSG00000257336 ENSG00000257341 ENSG00000257345 ENSG00000257355
ENSG00000257379 ENSG00000257433 ENSG00000257488 ENSG00000257512 ENSG00000257649 ENSG00000257718 ENSG00000257800 ENSG00000257839 ENSG00000257878 ENSG00000257897 ENSG00000257921 ENSG00000258017 ENSG00000258072 ENSG00000258082 ENSG00000258101 ENSG00000258175 ENSG00000258186 ENSG00000258224 ENSG00000258256 ENSG00000258311 ENSG00000258325 ENSG00000258384 ENSG00000258404 ENSG00000258411 ENSG00000258446
ENSG00000258457 ENSG00000258465 ENSG00000258469 ENSG00000258474 ENSG00000258539 ENSG00000258591 ENSG00000258623 ENSG00000258633 ENSG00000258653 ENSG00000258674 ENSG00000258677 ENSG00000258704 ENSG00000258728 ENSG00000258777 ENSG00000258790 ENSG00000258802 ENSG00000258826 ENSG00000258881 ENSG00000258924 ENSG00000258941 ENSG00000258957 ENSG00000258982 ENSG00000258999 ENSG00000259003 ENSG00000259021
ENSG00000259022 ENSG00000259053 ENSG00000259066 ENSG00000259080 ENSG00000259115 ENSG00000259132 ENSG00000259144 ENSG00000259164 ENSG00000259215 ENSG00000259238 ENSG00000259241 ENSG00000259242 ENSG00000259251 ENSG00000259269 ENSG00000259280 ENSG00000259288 ENSG00000259301 ENSG00000259316 ENSG00000259319 ENSG00000259349 ENSG00000259350 ENSG00000259354 ENSG00000259375 ENSG00000259380 ENSG00000259409
ENSG00000259425 ENSG00000259467 ENSG00000259475 ENSG00000259496 ENSG00000259522 ENSG00000259555 ENSG00000259564 ENSG00000259577 ENSG00000259579 ENSG00000259595 ENSG00000259641 ENSG00000259685 ENSG00000259687 ENSG00000259700 ENSG00000259712 ENSG00000259717 ENSG00000259784 ENSG00000259788 ENSG00000259826 ENSG00000259827 ENSG00000259843 ENSG00000259848 ENSG00000259867 ENSG00000259899 ENSG00000259943
ENSG00000259984 ENSG00000260000 ENSG00000260007 ENSG00000260018 ENSG00000260031 ENSG00000260081 ENSG00000260093 ENSG00000260101 ENSG00000260156 ENSG00000260170 ENSG00000260213 ENSG00000260219 ENSG00000260233 ENSG00000260249 ENSG00000260274 ENSG00000260282 ENSG00000260342 ENSG00000260352 ENSG00000260404 ENSG00000260430 ENSG00000260475 ENSG00000260479 ENSG00000260493 ENSG00000260498 ENSG00000260519
ENSG00000260526 ENSG00000260565 ENSG00000260572 ENSG00000260608 ENSG00000260641 ENSG00000260657 ENSG00000260669 ENSG00000260729 ENSG00000260735 ENSG00000260742 ENSG00000260774 ENSG00000260778 ENSG00000260782 ENSG00000260803 ENSG00000260806 ENSG00000260846 ENSG00000260861 ENSG00000260874 ENSG00000260905 ENSG00000260908 ENSG00000260914 ENSG00000260927 ENSG00000260992 ENSG00000261002 ENSG00000261029
ENSG00000261067 ENSG00000261071 ENSG00000261130 ENSG00000261147 ENSG00000261202 ENSG00000261215 ENSG00000261227 ENSG00000261242 ENSG00000261303 ENSG00000261304 ENSG00000261420 ENSG00000261423 ENSG00000261427 ENSG00000261431 ENSG00000261437 ENSG00000261459 ENSG00000261471 ENSG00000261485 ENSG00000261514 ENSG00000261553 ENSG00000261575 ENSG00000261595 ENSG00000261717 ENSG00000261804 ENSG00000261832
ENSG00000261884 ENSG00000261886 ENSG00000262001 ENSG00000262099 ENSG00000262147 ENSG00000262304 ENSG00000262352 ENSG00000262481 ENSG00000262583 ENSG00000262587 ENSG00000262633 ENSG00000262660 ENSG00000262703 ENSG00000262728 ENSG00000262810 ENSG00000262879 ENSG00000263020 ENSG00000263050 ENSG00000263063 ENSG00000263212 ENSG00000263293 ENSG00000263307 ENSG00000263709 ENSG00000263748 ENSG00000263809
ENSG00000263884 ENSG00000263934 ENSG00000263963 ENSG00000264057 ENSG00000264066 ENSG00000264070 ENSG00000264116 ENSG00000264164 ENSG00000264187 ENSG00000264193 ENSG00000264300 ENSG00000264538 ENSG00000264545 ENSG00000264668 ENSG00000264772 ENSG00000264920 ENSG00000265008 ENSG00000265118 ENSG00000265257 ENSG00000265316 ENSG00000265342 ENSG00000265794 ENSG00000265798 ENSG00000265799 ENSG00000265818
ENSG00000265888 ENSG00000266036 ENSG00000266202 ENSG00000266604 ENSG00000266824 ENSG00000266885 ENSG00000266904 ENSG00000266913 ENSG00000266929 ENSG00000266969 ENSG00000267001 ENSG00000267002 ENSG00000267059 ENSG00000267110 ENSG00000267120 ENSG00000267121 ENSG00000267140 ENSG00000267174 ENSG00000267179 ENSG00000267188 ENSG00000267228 ENSG00000267239 ENSG00000267261 ENSG00000267265 ENSG00000267268
ENSG00000267278 ENSG00000267280 ENSG00000267282 ENSG00000267299 ENSG00000267314 ENSG00000267321 ENSG00000267334 ENSG00000267340 ENSG00000267360 ENSG00000267385 ENSG00000267395 ENSG00000267416 ENSG00000267422 ENSG00000267446 ENSG00000267475 ENSG00000267477 ENSG00000267484 ENSG00000267518 ENSG00000267581 ENSG00000267582 ENSG00000267591 ENSG00000267598 ENSG00000267604 ENSG00000267648 ENSG00000267653
ENSG00000267676 ENSG00000267737 ENSG00000267740 ENSG00000267750 ENSG00000267751 ENSG00000267764 ENSG00000267827 ENSG00000267852 ENSG00000267858 ENSG00000267905 ENSG00000267952 ENSG00000268061 ENSG00000268107 ENSG00000268133 ENSG00000268163 ENSG00000268230 ENSG00000268266 ENSG00000268364 ENSG00000268400 ENSG00000268643 ENSG00000268711 ENSG00000268744 ENSG00000268750 ENSG00000268790 ENSG00000268804
ENSG00000268849 ENSG00000268858 ENSG00000268870 ENSG00000268889 ENSG00000269026 ENSG00000269038 ENSG00000269054 ENSG00000269107 ENSG00000269110 ENSG00000269119 ENSG00000269172 ENSG00000269181 ENSG00000269303 ENSG00000269307 ENSG00000269388 ENSG00000269403 ENSG00000269473 ENSG00000269476 ENSG00000269514 ENSG00000269533 ENSG00000269588 ENSG00000269590 ENSG00000269646 ENSG00000269749 ENSG00000269755
ENSG00000269859 ENSG00000269907 ENSG00000269921 ENSG00000269939 ENSG00000269954 ENSG00000269961 ENSG00000269998 ENSG00000270024 ENSG00000270069 ENSG00000270136 ENSG00000270177 ENSG00000270269 ENSG00000270316 ENSG00000270344 ENSG00000270419 ENSG00000270434 ENSG00000270504 ENSG00000270562 ENSG00000270604 ENSG00000270607 ENSG00000270673 ENSG00000270761 ENSG00000270775 ENSG00000270798 ENSG00000270846
ENSG00000270876 ENSG00000270889 ENSG00000270896 ENSG00000271040 ENSG00000271099 ENSG00000271119 ENSG00000271137 ENSG00000271220 ENSG00000271253 ENSG00000271298 ENSG00000271335 ENSG00000271361 ENSG00000271380 ENSG00000271414 ENSG00000271430 ENSG00000271443 ENSG00000271536 ENSG00000271538 ENSG00000271581 ENSG00000271727 ENSG00000271741 ENSG00000271784 ENSG00000271849 ENSG00000271853 ENSG00000271855
ENSG00000271888 ENSG00000271918 ENSG00000271949 ENSG00000271980 ENSG00000271991 ENSG00000272081 ENSG00000272086 ENSG00000272104 ENSG00000272145 ENSG00000272146 ENSG00000272162 ENSG00000272172 ENSG00000272192 ENSG00000272195 ENSG00000272205 ENSG00000272269 ENSG00000272273 ENSG00000272277 ENSG00000272410 ENSG00000272438 ENSG00000272459 ENSG00000272476 ENSG00000272502 ENSG00000272523 ENSG00000272524
ENSG00000272525 ENSG00000272556 ENSG00000272562 ENSG00000272617 ENSG00000272645 ENSG00000272647 ENSG00000272662 ENSG00000272663 ENSG00000272677 ENSG00000272679 ENSG00000272693 ENSG00000272721 ENSG00000272734 ENSG00000272741 ENSG00000272752 ENSG00000272762 ENSG00000272772 ENSG00000272822 ENSG00000272853 ENSG00000272869 ENSG00000272888 ENSG00000272894 ENSG00000272896 ENSG00000272916 ENSG00000272921
